# Breast_Winter07_126genes

Organism: Homo sapiens
Source: GeneSigDB
Tissue: Breast
Study organism: Human
Platform: affy_U133Plus2
Source paper: PMID 17409455, TableS21

Table S2: The list of up-regulated genes of the hypoxia metagene Merged two header rows to one

Genes (96):
- AC133561.1
- ADORA2B (adenosine A2b receptor)
- AK4 (adenylate kinase 4)
- AK4P3 (adenylate kinase 4 pseudogene 3)
- ALDOA (aldolase, fructose-bisphosphate A)
- ANGPTL4 (angiopoietin like 4)
- ANKRD37 (ankyrin repeat domain 37)
- ANKRD9 (ankyrin repeat domain 9)
- ANLN (anillin, actin binding protein)
- B4GALT2 (beta-1,4-galactosyltransferase 2)
- BCAR1 (BCAR1 scaffold protein, Cas family member)
- BMS1 (BMS1 ribosome biogenesis factor)
- BNIP3 (BCL2 interacting protein 3)
- CA12 (carbonic anhydrase 12)
- CA9 (carbonic anhydrase 9)
- CDC50B (cell division cycle 50 P4-ATPase accessory subunit B)
- CDCA4 (cell division cycle associated 4)
- CLMB (calcimembrin)
- CNIH4 (cornichon family member 4)
- COL4A5 (collagen type IV alpha 5 chain)
- CORO1C (coronin 1C)
- COXFA4L2 (cytochrome c oxidase hypoxia associated subunit FA4L2)
- CXCL8 (C-X-C motif chemokine ligand 8)
- DPM2 (dolichyl-phosphate mannosyltransferase subunit 2, regulatory)
- ECE2 (endothelin converting enzyme 2)
- EIF2S1 (eukaryotic translation initiation factor 2 subunit alpha)
- GEMIN2 (gem nuclear organelle associated protein 2)
- GMFB (glia maturation factor beta)
- GPN3 (GPN-loop GTPase 3)
- GSS (glutathione synthetase)
- HAUS2 (HAUS augmin like complex subunit 2)
- HES2 (hes family bHLH transcription factor 2)
- HILPDA (hypoxia inducible lipid droplet associated)
- HOMER1 (homer scaffold protein 1)
- IGF2BP2 (insulin like growth factor 2 mRNA binding protein 2)
- JUP (junction plakoglobin)
- KCTD11 (potassium channel tetramerization domain containing 11)
- LDHA (lactate dehydrogenase A)
- LDLR (low density lipoprotein receptor)
- METTL22 (methyltransferase 22, Kin17 lysine)
- MIF (macrophage migration inhibitory factor)
- MNAT1 (MNAT1 component of CDK activating kinase)
- MRGBP (MRG domain binding protein)
- MRPL14 (mitochondrial ribosomal protein L14)
- MRPS17 (mitochondrial ribosomal protein S17)
- MTX1 (metaxin 1)
- NDRG1 (N-myc downstream regulated 1)
- NME1-NME2 (NME1-NME2 readthrough)
- NTMT1 (N-terminal Xaa-Pro-Lys N-methyltransferase 1)
- NUDT15 (nudix hydrolase 15)
- P4HA1 (prolyl 4-hydroxylase subunit alpha 1)
- PAWR (pro-apoptotic WT1 regulator)
- PDZD11 (PDZ domain containing 11)
- PEDS1 (plasmanylethanolamine desaturase 1)
- PFKFB4 (6-phosphofructo-2-kinase/fructose-2,6-biphosphatase 4)
- PGAM4 (phosphoglycerate mutase family member 4)
- PGF (placental growth factor)
- PGK1 (phosphoglycerate kinase 1)
- PLAU (plasminogen activator, urokinase)
- PLEKHG3 (pleckstrin homology and RhoGEF domain containing G3)
- PPARD (peroxisome proliferator activated receptor delta)
- PPP4R1 (protein phosphatase 4 regulatory subunit 1)
- PSMA7 (proteasome 20S subunit alpha 7)
- PSMB7 (proteasome 20S subunit beta 7)
- PSMD2 (proteasome 26S subunit ubiquitin receptor, non-ATPase 2)
- PTGFRN (prostaglandin F2 receptor inhibitor)
- PVR (PVR cell adhesion molecule)
- PYGL (glycogen phosphorylase L)
- RAN (RAN, member RAS oncogene family)
- RHOC (ras homolog family member C)
- RNF24 (ring finger protein 24)
- RNPS1 (RNA binding protein with serine rich domain 1)
- RUVBL2 (RuvB like AAA ATPase 2)
- S100A10 (S100 calcium binding protein A10)
- S100A3 (S100 calcium binding protein A3)
- SLC16A1 (solute carrier family 16 member 1)
- SLC2A1 (solute carrier family 2 member 1)
- SLC6A8 (solute carrier family 6 member 8)
- SLCO1B3 (solute carrier organic anion transporter family member 1B3)
- SLIRP (SRA stem-loop interacting RNA binding protein)
- SNX24 (sorting nexin 24)
- TANC2 (tetratricopeptide repeat, ankyrin repeat and coiled-coil containing 2)
- TEAD4 (TEA domain transcription factor 4)
- TFAP2C (transcription factor AP-2 gamma)
- TIMM23 (translocase of inner mitochondrial membrane 23)
- TMTC3 (transmembrane O-mannosyltransferase targeting cadherins 3)
- TNS4 (tensin 4)
- TPBG (trophoblast glycoprotein)
- TPD52L2 (TPD52 like 2)
- TPI1 (triosephosphate isomerase 1)
- TRMT5 (tRNA methyltransferase 5)
- TUBB4B (tubulin beta 4B class IVb)
- VAPB (VAMP associated protein B and C)
- VEGFA (vascular endothelial growth factor A)
- VEZT (vezatin, adherens junctions transmembrane protein)
- XPO5 (exportin 5)
